Organism: Mus musculus
Source: Alliance of Genome Resources curated wild-type expression
Aspect: anatomical structure

Genes expressed here (5):
- Upk3a (uroplakin 3A): (TS28, immunohistochemistry) PMID:25968320; (TS25, immunohistochemistry) PMID:25968320
- Krt13 (keratin 13): (TS28, immunohistochemistry) PMID:25968320
- Trp63 (transformation related protein 63): (TS28, immunohistochemistry) PMID:23620512; (TS28, immunohistochemistry) PMID:25968320
- Serpinb2 (serine (or cysteine) peptidase inhibitor, clade B, member 2): (TS28, immunohistochemistry) PMID:8902998
- Cdh1 (cadherin 1): (TS25, immunohistochemistry) PMID:25968320

Structure: epithelium of bladder-urethra transition zone
The epithelium of bladder-urethra transition zone (TS:22-TS:28) is the zone or region of the epithelium located where the bladder neck meets the urethra/pelvic urethra, marking the junction where these two different epithelia meet (urothelium of bladder and epithelium of pelvic urethra). It is similar to transitional zones in other organs, such as the female cervix and the Z-line in the oesophagus. It is located close to where the nephric duct attaches to the urogenital sinus. Part of the bladder-urethra transition zone and part of the urogenital sinus and part of the urinary system. Use this term to annotate expression in the epithelium where the bladder neck meets the pelvic urethra, when the tissue cannot be identified as being either part of the bladder or part of the pelvic urethra.
Identifier: EMAPA:36333
Parent terms: part of bladder-urethra transition zone
